Gene set: PMC6390002 F2
Species: Homo sapiens
Database: Enrichr library PFOCR Pathways 2023
Study: PMC6390002
Set type: genes read from a pathway figure of a published paper
Resource: https://pfocr.wikipathways.org/

Genes (22):
- APC (APC regulator of Wnt signaling pathway)
- BMP4 (bone morphogenetic protein 4)
- DUSP9 (dual specificity phosphatase 9)
- FGF2 (fibroblast growth factor 2)
- GRB2 (growth factor receptor bound protein 2)
- GSK3B (glycogen synthase kinase 3 beta)
- LAT (linker for activation of T cells)
- LATS1 (large tumor suppressor kinase 1)
- LATS2 (large tumor suppressor kinase 2)
- LIF (LIF interleukin 6 family cytokine)
- LIFR (LIF receptor subunit alpha)
- MST1 (macrophage stimulating 1)
- NANOG (Nanog homeobox)
- NODAL (nodal growth differentiation factor)
- SMAD2 (SMAD family member 2)
- SMAD3 (SMAD family member 3)
- SMO (smoothened, frizzled class receptor)
- SOX2 (SRY-box transcription factor 2)
- STAT3 (signal transducer and activator of transcription 3)
- TAFAZZIN (tafazzin, phospholipid-lysophospholipid transacylase)
- TBX3 (T-box transcription factor 3)
- TCF3 (transcription factor 3)
